Set: TG(24:0/20:3n6/18:4(6Z,9Z,12Z,15Z))
Species: Homo sapiens
Database: Harmonizome dataset HMDB Metabolites of Enzymes
Link: http://www.hmdb.ca/metabolites/HMDB47455
Set type: metabolite
Association: protein-metabolite associations by manual literature curation
Measurement: association by literature curation

Genes (34):
MOGAT2 MTTP CES1 APOA1 APOE LIPC DGAT2 PNLIPRP1 PNPLA4 CPT1A SLC27A1 APOB CPT1B LIPG P4HB LIPE MOGAT1 PNLIP PNLIPRP2 PLB1 LPL MOGAT3 CETP PNPLA3 APOA4
LIPF CEL LIPA CPT2 MGLL DGAT1 APOA5 CD36 APOC3
